Phenotype: decreased intestine length
Species: Mus musculus
Database: Mouse Genome Informatics, Mammalian Phenotype annotations of single-gene genotypes
Description: reduced length of the digestive tube passing from the stomach to the anus, consisting of the small and large intestine divisions
Identifier: MP:0013916
Synonyms: reduced length of intestine; short intestine
Parent terms: is a abnormal intestine morphology
Child terms with annotated genes: decreased small intestine length (2); decreased large intestine length (25)

Genes whose perturbation gives this phenotype (4):
- Chd8 (chromodomain helicase DNA binding protein 8): Chd8<tm2.1Kei>/Chd8<+> PMID:27602517; Chd8<tm1Kei>/Chd8<+> PMID:27602517
- Hdac2 (histone deacetylase 2): Hdac2<Gt(W035F03)Joe>/Hdac2<Gt(W035F03)Joe> PMID:17909008
- Nxn (nucleoredoxin): Nxn<tm1b(EUCOMM)Wtsi>/Nxn<tm1b(EUCOMM)Wtsi>
- Sclt1 (sodium channel and clathrin linker 1): Sclt1<Tg(CAG-sb10)1Dla>/Sclt1<Tg(CAG-sb10)1Dla> PMID:28486600

Further genes annotated to more specific terms (27):
Ace2, Adamdec1, Adamts18, Arhgap17, B3gnt6, Enpp3, Fam3d, Fem1a, Fgf10, Fndc4, Gatm, Gpr35, Hecw2, Il19, Lncucc1, Map3k8, Mir139, Muc2, Nlrp6, Rasa1, Rnf20, Slc44a4, Thra, Tlr5, Tmem132a,
Tmem258, Wnt5a
